Organism: Homo sapiens
Source: Harmonizome dataset GO Biological Process Annotations 2025
Set type: biological process
Association: gene-biological process associations from curated gene annotations
Measurement: association by literature curation

Genes (7):
- MTHFD2 (methylenetetrahydrofolate dehydrogenase (NADP+ dependent) 2, methenyltetrahydrofolate cyclohydrolase)
- ST20-MTHFS (ST20-MTHFS readthrough)
- MTHFR (methylenetetrahydrofolate reductase)
- TYMS (thymidylate synthetase)
- MTHFD2L (methylenetetrahydrofolate dehydrogenase (NADP+ dependent) 2 like)
- SHMT1 (serine hydroxymethyltransferase 1)
- MTHFD1 (methylenetetrahydrofolate dehydrogenase, cyclohydrolase and formyltetrahydrofolate synthetase 1)

Gene set: tetrahydrofolate interconversion
The chemical reactions and pathways by which one-carbon (C1) units are transferred between tetrahydrofolate molecules, to synthesise other tetrahydrofolate molecules. (Gene Ontology, GO_0035999)
Link: http://amigo.geneontology.org/amigo/term/GO:0035999
